Organism: Homo sapiens
Source: Probes & Drugs

Targets (9):
- ERVW-4 (endogenous retrovirus group W member 4): inhibitor; biochemical pActivity 6.35; drug target
- ALDH1A1 (aldehyde dehydrogenase 1 family member A1): biochemical pActivity 4.4
- ALB (albumin): biochemical pActivity 4.36
- CHRM1 (cholinergic receptor muscarinic 1): biochemical pActivity 5.55
- ADRA1A (adrenoceptor alpha 1A): biochemical pActivity 4.52
- POLB (DNA polymerase beta): biochemical pActivity 4.1
- LMNA (lamin A/C): biochemical pActivity 4.45
- BLM (BLM RecQ like helicase): biochemical pActivity 6.1
- GAG-POL: inhibitor

Compound: STAVUDINE
